Phenotype: Abnormality of the frontal hairline
Species: Homo sapiens
Database: Human Phenotype Ontology gene annotations
Description: An anomaly in the placement or shape of the hairline (trichion) on the forehead, that is, the border between skin on the forehead that has head hair and that does not.
Identifier: HP:0000599
Synonyms: Abnormality of hairline at front of head
Parent terms: is a Abnormal forehead morphology; is a Abnormality of the hairline
Child terms with annotated genes: Low anterior hairline (150); Sparse anterior scalp hair (2); Extension of hair growth on temples to lateral eyebrow (2); High anterior hairline (89)

Genes with this phenotype in their diseases (2):
- COG5 (component of oligomeric golgi complex 5): COG5-CDG (ORPHA:263487, occasional)
- PIK3C2A (phosphatidylinositol-4-phosphate 3-kinase catalytic subunit type 2 alpha): Oculoskeletodental syndrome (ORPHA:557003, frequent)

Further genes annotated to more specific terms (226):
ABCC9 ADA2 ADARB1 ADNP AFG2B AIFM1 ALG11 ALX1 ALX3 AMOTL1 ANKRD11 ANKRD17 APC2 ARID1A ARID1B ARID2 ARX ASH1L ASXL1 ATP6V1B2 ATXN7L3 BICRA BORCS8 BRCA1 BRD4
CAPRIN1 CCNK CDC42BPB CDH1 CDK5 CIT CLCN3 CNTNAP2 COG7 CPLX1 CPOX CREBBP CTBP1 CWC27 DEAF1 DHX30 DLX4 DOCK6 DOCK7 DPF2 DPH2 DPM2 EBF3 EFEMP1 EFNB1
ELFN1 EMC1 EP300 ERI1 ERMARD FAT4 FGD1 FGFR2 FGFR3 FILIP1 FKRP FLNA FRAS1 FREM2 FRMD4A GATA1 GDF11 GMPPA GNB2 GTF3C3 GTPBP1 GTPBP2 H1-4 H3-3A H4C5
HDAC8 HEATR3 HIVEP2 HS2ST1 HSPG2 HYOU1 IFIH1 IGF1 INPP4A INSR JARID2 JKAMP KCNH1 KCNJ8 KCNN3 KDM1A KDM6B KREMEN1 LETM1 LIG4 LMX1B LRP2 LRPPRC MAB21L1 MAN2B1
MAP3K7 MAPRE2 MAU2 MDGA2 MED12 MED13L MED16 MEGF8 MEIS2 MID1 NANS NBN NELFA NIPBL NOTCH2 NOVA2 NSD1 NSD2 NUDT2 PACS1 PAN2 PEPD PEX1 PEX6 PGAP1
PIGA PIGB PIGG PIGK POLR1B POLR1C POLR1D PPP1CB PPP1R13L PPP1R15B PRDM13 PRKD1 RAB18 RAB3GAP2 RAD21 RALGAPA1 RBL2 RERE RHOBTB2 RMP64 RPL11 RPL15 RPL18 RPL26 RPL27
RPL31 RPL35 RPL35A RPL5 RPL8 RPL9 RPS10 RPS15A RPS17 RPS19 RPS20 RPS24 RPS26 RPS27 RPS28 RPS29 RPS7 SATB1 SETD2 SETD5 SH2B1 SIN3A SLC12A6 SLC25A24 SLC26A2
SLC35C1 SLC9A7 SMARCA2 SMARCA4 SMARCB1 SMARCC2 SMARCD1 SMARCE1 SMC1A SMC3 SMO SMPD4 SOS1 SOX11 SOX4 SPECC1L SPEN SPOP STAG2 STT3A SVBP SYT1 TAF6 TBC1D20 TBC1D24
TBL1XR1 TBX15 TBX2 TCF12 TCOF1 TECPR2 THOC6 TMCO1 TRIO TRMT10A TRPM3 TSR2 TTC5 TWIST1 TWIST2 UBAP2L UGP2 VPS13B VPS33A WNT4 WSB2 ZC4H2 ZFX ZIC1 ZNF699
ZRSR2
